# GO0010748 negative regulation of plasma membrane long chain fatty acid transport

Organism: Mus musculus
Source: miEAA, miRWalk GO mature

microRNAs (4):
mmu-miR-149-5p mmu-miR-709 mmu-miR-101a-3p mmu-let-7b-5p
